# membrane fusion involved in acrosome reaction

Organism: Homo sapiens
Source: Gene Ontology annotations
Aspect: biological process
Evidence codes: IEA electronic annotation; ISS sequence or structural similarity

The fusion of the plasma membrane of the sperm with the outer acrosomal membrane.

Genes annotated directly (1):
- FER1L5 (fer-1 like family member 5): involved in, ISS; IEA

Identifier: GO:0002078
Synonyms: membrane fusion involved in the acrosomal reaction
Parent terms: is a cellular process involved in reproduction in multicellular organism; is a membrane fusion; part of acrosome reaction
